GO0000123 histone acetyltransferase complex
Mus musculus, miEAA, miRWalk GO mature

microRNAs (11):
- mmu-miR-124-3p
- mmu-mir-132
- mmu-miR-132-3p
- mmu-miR-149-5p
- mmu-miR-15a-5p
- mmu-miR-17-5p
- mmu-miR-181a-5p
- mmu-miR-24-3p
- mmu-miR-26a-5p
- mmu-miR-340-5p
- mmu-miR-34b-5p
